Organism: Homo sapiens
Source: Harmonizome dataset CCLE Cell Line Gene Expression Profiles
Set type: cell line
Association: gene-cell line associations by differential expression of gene across cell lines
Measurement: gene expression by microarray

High expression (185):
UQCRC1, CCN5, SLC22A3, MRPL21, LINC01561, PLPP4, GPAM, KLHL4, CNN2, LTO1, ACTB, SLC4A2, CPT1A, VWA1, UGDH, L1CAM, SMAD7, DMWD, RASD2, DDA1, ARSI, SPATS2L, CDC42EP1, CHST3, CIC,
ZYX, GLDN, CCDC27, MARCKS, ATP2B1, PIEZO2, IP6K3, LBP, PDE1A, C2, KRTAP1-1, MALRD1, SLC39A14, ARHGAP28, PTGFR, PLA1A, S100A3, SPON2, AP2A1, EIF4G2, SYNJ2, PTMS, CFL1, PHF7, WNT10B,
ALB, GLB1L, SCN1B, SELENOP, LINC01963, OLFML2A, GABARAPL3, LRRC7, PSMB2, EEIG1, HDLBP, RBM42, LINC00102, SLC25A18, HPGD, HSD17B6, SPOCD1, PSMC4, F2, ACOT12, RAC1, FOXS1, AKT1S1, TOLLIP, TDO2,
ARPC4, SPSB1, MAP4, PRDX3, TMEM86B, BORCS7, CLPTM1, BIRC7, APOE, TMEM37, STEAP3, TNS2, SULT1C2, PLCXD3, RARRES2, PGRMC2, BROX, HGS, PROC, PSMD1, PNPLA3, RBM15B, MYRF, TRIM28, MAPKAPK2,
WDR1, ZMIZ1, CDK18, CNOT3, BHLHE40, DRD1, DACT1, HABP2, SYPL2, CASKIN2, ZFHX4, CNNM1, GLIPR1, KANK2, CAPNS1, TUBB4A, FADS2, AHR, PDLIM7, HTR1D, SLC22A1, ZFP36L1, IFITM10, UGT2B4, SLC2A2,
PA2G4, ADAM6, KPNA4, PDCD6IP, FILIP1L, GBF1, IGHMBP2, PTPRE, TTYH2, LCE2B, LOC100505878, LACTB, KIF20A, HNRNPUL1, LSS, MSC, PLA2G4C, DMPK, SDCBP, ZFAND5, SGCA, LOC100507221, DYSF, SMIM11, SOCS3,
MAP3K2, GRIN2A, LINC00619, NRK, LOC100507487, NAPA, SEC14L2, ZNF787, KRT20, KRTAP2-1, ERF, AMBP, TRA2A, TNC, CFHR2, ZNF628, GTF2F2, LOC100126784, BMP1, VAC14, SCAMP4, SELENON, MTTP, SPTLC3, PRODH2,
ZBED10P, ART4, NUP62, NHERF2, BAAT, RRAD, FMO3, PPP1R15A, MOSPD1, IRF2BP1

Low expression (943):
SLC22A14, LINC00174, TSGA10IP, SLC34A3, C4BPA, PRDM11, OTUD7A, TPSAB1, CST7, LINC00458, IL10, PGBD4, CCNP, DDX6, LINC00471, PRRG2, KRT9, DMAC1, LOC100506405, LMTK1, FAR1, PICSAR, MST1, ACTL8, ZNF276,
PPP4R1L, FRMPD3, LOC100506271, MDH1B, TEX26, C11orf71, ITPK1-AS1, HK3, PROM2, LINC00427, EGR4, LOC100505474, ZNF710, ARHGAP6, SYNDIG1, PRCD, BICDL1, CXCR1, GPR173, LY6S-AS1, PRR35, RUNDC3A, RPL3L, PTGIR, PHF2P1,
UTS2R, LOC100506882, GJA4, CHAT, ITIH5, C3orf70, KCNA1, VSX1, LOC285847, RAB6B, PIRT, OTOGL, OCA2, SLC24A3, MIXL1, CST9, ZNF701, MARCHF1, PARVG, VAT1L, ZNF295-AS1, KCNN2, S1PR5, MAP6, PAAF1,
MTHFD2, FAM174B, RASGRP4, OR8B8, MORN5, FAM178B, RPAIN, LEFTY2, FGFBP3, ADAMTS13, ZNF831, H2BC1, TMPRSS11D, LOC100506476, ST8SIA5, TRAV12-1, FAM20A, CIB4, DBIL5P, LINC00092, CAPN12, RUNX1T1, TRIM13, MMD2, DEFB127,
KLHDC2, ZNF391, ZNF14, GSTP1, RPS3, OBSCN, CBLN3, PRAMEF11, NUTM1, PCDHAC1, OXER1, RNF212, ARHGEF38, DSCR10, PTGER1, GPR62, NPHP3-AS1, GDPD5, DCT, FBXO10, PER1, KCNQ3, CLVS2, KCNE3, KCNS2,
CLEC4A, POMK, CAMK2B, NAA11, CTC1, CDKN2B-AS1, CD1C, SALL4, NXNL1, ZNRF4, ZBED2, CNTFR, TMED8, PRKCB, PPFIA1, CA1, C2orf81, SSTR3, LOC100507389, IGLV7-43, IGLV3-1, P2RX1, SEMA5B, PDZD9, ZNF771,
CYP1A2, CAPN13, TAS2R8, GJD3, GZMK, COL9A2, GPRC5D, STH, LOC692247, LINC02907, TSSK3, FLJ25758, GABRB1, CATSPER3, ASXL3, ADAD2, JPH3, FLJ37201, APBA1, PDE8B, CTSW, LOC648691, SLC22A16, KRT38, ABCB11,
LOC284023, EFCAB13, SNHG15, ADGRE1, GUCA1A, TAAR2, PDE2A, LOC731424, INTS6L, RFX4, DIPK2B, MYH14, PALD1, LMX1A, NLRP14, NUP210L, ARX, PRKCE, DIPK1C, DEFB119, PSAPL1, LOC150051, TEX19, LENEP, ZPLD1,
OR1I1, LOC100130950, DAB1, TMEM169, NQO1, TPH2, B4GALNT3, NPY5R, SCN2A, SLC22A6, ELOA2, OFD1, KCNJ1, TRAV8-1, MMP27, CACNA1S, PPFIA2, HS3ST2, TEKT5, MRM3, MIP, C9orf50, MMEL1, CFAP20, DKFZp451B082,
NTSR1, NDNF, ANKRD23, PTGDR, TAS2R39, DRP2, SPTA1, ZDHHC19, ODAPH, TMEM186, LINC02875, SPATA17, METTL16, RFPL3, SYTL3, LINGO2, F12, ZCCHC7, MGAT5, PTPRU, ERBB4, EFNB3, EBF2, ARHGEF25, NLRP2,
LOC100652768, NARS2, UNC5A, ADGRG2, FLYWCH2, S100A7A, SERPINB7, TAS2R5, TTC22, RASSF10, ODF4, PTK6, TSC2, KRABD5, TMPRSS3, CAPZA3, LOC284632, RSPO1, APLNR, KCNJ3, PRMT5-AS1, PDZD7, C8G, MAPT, NLRP1,
ELAVL4, RENBP, DNAJC9-AS1, AQP1, TMEM121, NDUFAB1, MYO18B, PAX9, CCDC62, PAX7, LRRC15, SLC6A4, GALR3, LSAMP-AS1, DISP3, CFAP45, LOC100507616, TNR, OR5V1, LRRTM1, VPS37D, PARP15, SPMIP2, IQCF1, XKR6,
C10orf53, NFX1, ZNF8, DLK2, IGHV1-69, CCDC158, CLNS1A, GRIP1, PLCXD2, CHODL, GTSF1, IRAG1-AS1, DRC1, ZNF577, CDHR1, OR4N4, GRIN2C, GNB1L, SOX11, UGT3A1, LRRC43, DTX2P1-UPK3BP1-PMS2P11, KCNK13, OGN, SEPTIN3,
SECTM1, MPV17L, ASB10, LOC100506585, KCNIP1, SCARA5, SVEP1, TMEM8B, ZNF200, TSPYL2, OPCML, NXPE1, TAS2R50, LOC100506606, LOC554206, LOC643201, CSRNP3, KRABD1, LOC285819, DPPA4, TMEM61, RGS22, ASIC2, PAK5, TDH,
OR3A1, C16orf46, DNASE1L2, ATP2B2, MIS12, DMBT1, ZNF607, ANKRD26P3, ATXN7L3B, HAND1, ODF2L, ADCY10, APTX, SLC60A1, SYCP1, TMEM18, HTR2C, BANP, SLC39A5, LOC100507468, TAT, OTC, OFCC1, PI3, SNHG32,
FOXN4, LOC100505932, CLDN19, CACNG4, NT5C1B, CD200R1, TRMT9B, AOC3, RNASE6, DMRT3, POLR2B, ATP8A2, ST6GALNAC1, KLK8, ADRA1B, LCA5L, LOC286083, CRYGN, ZNF783, RPP25L, DOC2A, FHL5, ADAMDEC1, IDO1, SIK2,
SOX2, FRZB, CD38, VENTX, LOC401324, RIPK3, NLRP5, OR1J2, RSF1, FGF12, TAC3, TAF1D, PAFAH1B2, LILRA5, RPL10, ADAMTS20, SGCD, SLC7A6OS, LINC00410, COL27A1, NEUROD4, CNBD1, ASPG, ZBTB46, NOL4,
IL17A, FAM181A, BPIFB1, LPAR5, DLX5, APOB, AVPR1B, PGLYRP4, IL1RN, ACP4, FGD2, ERMN, LTF, SCAMP5, OR5AK4P, EVPL, P2RY13, TNFRSF13C, ZFP2, MS4A3, DPEP3, USO1, DPYSL5, LOC730236, PRSS8,
CCN6, PLA2G2D, KIF2B, CCSER1, GAS1, PLIN5, ITM2C, LINC02909, HSD11B1L, SCN10A, ECEL1, FYB2, TSIX, R3HDML, HOXD1, COL10A1, PRSS36, THY1, SPIC, CARMN, AXIN2, NLRP9, NR4A1, TMEM235, FGF18,
IFNL2, TRIM46, ADGRD1, FAIM2, C1orf74, PLAC9, ACSBG1, OR51B2, NWD2, CEP295, GPR50, HPGDS, PHETA2, PRM1, MYRF-AS1, TRPM3, AASDH, SYNGR1, SERPINC1, SEC24B, EXOC3L2, NHERF4, IGSF9B, ICOSLG, VPS11,
ATOH7, SRGAP3, CBLN4, SLC15A2, TLR10, ELSPBP1, CEACAM4, ADCY7, DNASE1, ASB4, ADIG, GRIK5, PRSS54, LINC02873, ADGRF1, RHBG, EGFLAM, ELF5, KLF8, ATP6V1C2, VIPR1, CCDC81, EZHIP, DPPA5, NPAS3,
FAM43A, LINC00308, HAPLN2, CHRM1, INPP5K, RALYL, GRSF1, PRDM7, GNLY, LINC00479, SNORA74A, MYCL, SUSD4, C9orf72, PPY2P, PCDHGC4, PGGHG, MAGI1-IT1, SMPDL3B, MMP21, PATL2, KCNRG, IL5RA, OR51M1, KCNJ11,
ZSCAN12P1, RGSL1, HBB, DACH2, VWF, GPR35, PRDM10-DT, ST6GALNAC2, H3C8, TENT4B, LOC283856, MAGEC2, NEK8, MEGF11, CITED1, KRTAP2-4, GLB1L2, PTH1R, LECT2, DAW1, PER3P1, GPLD1, SERPINB12, LOC100507530, LCMT1,
AP3B2, MROH2B, FKBPL, ESX1, CLXN, HTR4, ATP12A, LAIR1, CYP4B1, C1orf50, TRPM6, CASP14, SLC25A11, CYP26A1, CCDC163, GPR171, PAPSS1, H1-6, SCML4, INTS4, GPR52, SRCIN1, GBA3, XG, KAZALD1,
MED12L, CPA1, CASKIN1, SNX31, PRND, ATP2B3, ADAMTS17, ANKRD19P, AASDHPPT, CADM2, CSN2, FUT9, LAX1, DOCK8-AS1, REG1A, LGI3, MOGAT1, AGTR1, DMRTC2, OR51B5, TAS1R2, KLHL25, LCN8, NFATC4, NYNRIN,
TXNDC2, SLC17A7, NR1I3, KLHL40, SLC45A2, TMOD1, PLEKHG6, GAREM2, TTLL2, C1orf35, CPA2, TPTE2P6, ZNF263, LINC00320, LCK, RET, FNDC5, HRH2, CD84, OSBP2, VTCN1, KRT79, GH1, RASGEF1A, PDE4C,
ARMC12, LOC100132356, BCORP1, CHRNA3, ADGRF3, WNT2, APCDD1, NOX1, GPR84, FAM9A, TBCK, NMRAL1, ASB12, OR51I2, RAB40C, GDF3, COLEC11, SPRR4, UCP1, ECE2, CYP8B1, BTG4, TGM7, PRDM5, UCN,
SYNE4, KCNK10, YTHDC1, NECAB2, SRRM4, SOSTDC1, SMAD9, BCO2, LOC143188, OR1F2P, PRKAG3, BTLA, PLCB2, THAP6, TAF7L, MYOZ3, COLEC10, BOD1L2, PLSCR2, SLC2A9, CLEC3A, VARS2, XDH, METTL22, LOXL3,
ATP2C2, CRYAA, FRMD1, RELT, C20orf144, LOC100129620, KLF14, MFSD6L, TMEM151B, MEP1A, TPRG1, SLC5A2, GPX5, RGS9, LOC100128840, ANGPTL2, TRPC6, CRB1, PTPRN2, DDX31, SEC14L5, LINC00545, EFHC2, MEGF10, DACT2,
MIR9-1HG, ARHGAP25, PTK2B, NIBAN3, BPESC1, BRD7, CHIA, TESK1, ZNF800, THAP9, ART3, ATP2A1, RGS11, FGFBP1, FMO2, PFKM, ZNF718, SPATA19, TM6SF2, DNAJA3, CYSLTR1, LINC00208, NR4A3, CEACAM7, FUT6,
MUC3A, C22orf46P, NCALD, RNF217-AS1, GTF3C4, ACTRT2, MLANA, LDHB, NOX5, LINC00518, SMYD4, TRPV1, LRRN4, PRIMA1, FAM47C, NETO2, LOC100507351, ZDHHC13, SLC5A4, SLC6A5, HOXA4, TAL1, CHRM4, RNF144B, TSHR,
TDRD9, MYOM2, CCM2L, ATP6V0A4, SGSM1, UCP2, ADRB1, LOC729173, CYS1, GPR75, IL17D, SLA, MGC16142, EPHA3, LCT, LGALS14, KLF15, RBMY2FP, SENP5, G6PC2, CNPY2, RBP3, GREB1, APBA2, CTNNA3,
FLJ32955, DLL1, ZSWIM1, SNAI3, LINC02961, DNTT, PUM3, LOC100506895, CWF19L2, GTSE1-DT, C20orf203, VIT, ACVR2B, TMPRSS11E, TLR9, MVB12B, LOC284865, PAX2, MARVELD3, RDH16, FANCE, PLK5, DOK6, CCDC178, ILDR1,
HCG27, SLITRK4, ARSG, RCN3, DOK7, SHC4, SULF1, CUL5, KGD4, TREM2, KLHL35, TMEM132D, SLC10A2, UBA6, LOC100506858, MYO3A, OR8B2, CNR2, NUDT2, APOA1, DYNLT2, NLRP8, OR2L1P, COL23A1, ANO1,
LOC100507654, LOC100506107, MYL1, EBF4, MPL, ZCCHC18, MS4A12, LINC00173, LARGE2, FCHSD1, KDM4D, CYP2A6, DNAJC27, FANCG, COG4, TSPEAR, MAGEA8, MOS, SLITRK6, DNAJC19, FAM13A-AS1, NPY1R, AKAIN1, VANGL2, SPSB3,
COA4, CACNA2D2, ABCD4, FAM162B, NR2E3, DNAAF6, ABRA, ERCC3, RNASE3, CILP, MSH4, IGSF9, HELQ, CD53, GPANK1, AVPR1A, CLDN8, ZFPM1, SCUBE2, EMC6, PAX3, OR2L2, FGR, OVOL2, OR10C1,
RIT2, C12orf56, RMI2, RRN3P3, PABPC1L2B, LAMC3, C22orf42, ERN1, GALT, CBLIF, CST13P, TTLL13, TCL1A, GNA14, SCUBE3, ATAD3C, LINC00487, SEMA4D, KIF5A, MEI1, LOC100506713, EPHB3, SRP72, DNAI7, SIX6,
LOC729506, TMEM221, PAX6, A4GNT, OR51E1, NETO1, NCR2, UVRAG-DT, PRF1, EPB41L4A-AS1, SENP8, RNF169, LOC100128164, PGS1, CLPB, PLAAT1, MS4A8, N4BP1

Gene set: SNU886
cell line derived from liver (Cancer Cell Line Encyclopedia)
